Gene set: phosphatidylinositol bisphosphate binding (GO:1902936)
Species: Danio rerio
Database: FishEnrichr library GO Molecular Function 2018
Set type: genes annotated to a Gene Ontology molecular function

Genes (27):
LOC100332293, wdr45, rlbp1b, rlbp1a, amer2, sdc4, hip1rb, si:dkey-245p14, clvs2, amer1, ttpal, wipi1, mapkap1, rag2, stxbp6l, phlda3, wipi2, hip1, snx14, sdcbp2, si:ch211-244c8, exoc1, ncf1, ttpa, si:dkey-231j24,
wdr45b, fcho2
